RNA-directed RNA polymerase complex
Mus musculus, Gene Ontology annotations

A protein complex that possesses RNA-directed RNA polymerase activity.

Identifier: GO:0031379
Parent terms: is a RNA polymerase complex
Child terms with annotated genes: nuclear RNA-directed RNA polymerase complex (1); TERT-RMRP complex (1)
Aspect: cellular component
Evidence codes: IEA electronic annotation; ISO sequence orthology

Genes annotated directly (1):
- Tert (telomerase reverse transcriptase): part of, IEA; ISO

Further genes annotated to more specific terms (1):
Znfx1
